Organism: Homo sapiens
Source: TFLink, small- and large-scale evidence

Targets (241):
ABHD13, ABR, ACSF2, ADA, ADAR, ADSS2, ALDH1A2, ALDOA, AMPD3, ANGPTL6, ARHGAP24, ASCC1, ATF3, ATP6V0A1, AURKB, BLCAP, BMF, BMPER, BRINP2, BRWD1, CACYBP, CASC3, CBFA2T2, CCBE1, CCDC124,
CCDC159, CCL27, CCN2, CCNI, CCNL1, CCT6B, CD160, CDC42BPA, CDC42SE1, CDK4, CELF3, CEP128, CEP95, CHD4, CLDN23, CLTC, COPS3, COQ3, CWC25, CYB5D2, DAPP1, DCPH1, DDX46, DDX5, DMAP1,
DNAJB6, DNAJC6, DPP9, DRC2, DYNC2I2, ENAH, ENPP3, EPS8, ESPN, EXOSC2, FAM168A, FANK1, FBXO44, FBXW7, FCHO2, FEM1C, FES, FHL1, FOXA3, FRMD7, GABARAPL1, GABPB2, GALNTL5, GBA1, GDI2,
GFI1B, GFM2, GIT2, GLG1, GLI3, GNAL, GSTCD, H4C1, HAPLN2, HAUS5, HEBP2, HIVEP3, HMCN1, IGF1R, INTS11, INTS12, INTS5, ISLR2, JMJD1C, KAT8, KCNK1, KDM3A, KLHDC9, KLHL20, KMT2D,
KRABD3, KRT80, LASP1, LHX8, LIG4, LOXL3, LSG1, LUZP1, MAN2A1, MAPK6, MARS1, MB, MB21D2, MBTPS2, MCF2L, MDM2, MECOM, MED21, MED23, MRPS14, MTF2, MTFMT, MTO1, MYPN, NCKAP1L,
NDC1, NFATC4, NFKB1, NOL6, NPAS4, NR1H2, NSA2, NUCKS1, NUF2, NXPE3, PAXBP1, PCBP3, PCSK5, PDZD2, PEX16, PHF12, PHIP, PLA2G15, PMM1, POLR3C, POR, PPP1R26, PPP5C, PPP6R1, PRKCI,
PRKG1, PSMG4, QSER1, RABGAP1L, RAD52, RBBP5, RCAN1, RGS5, RHOBTB1, RHOG, RHOT1, RMND1, RND1, RNF115, ROBO2, RPL27, RPL37, RPS26, SACM1L, SCAND3, SCN3B, SDC4, SEC22B, SEMA5B, SESN2,
SF3A3, SH2B3, SIAH1, SLC25A16, SLC44A1, SLC7A7, SLCO5A1, SLFN12, SMAD1, SMARCD2, SMCHD1, SMG5, SMG7, SNIP1, SOD2, SPATS2L, SRFBP1, SRPK1, SSBP1, STAT6, STX4, SUGP2, SYCE2, SYMPK, TARS2,
TBL1X, TFRC, TMEM259, TMEM68, TMEM79, TMEM9, TNFRSF19, TOR1A, TRAJ7, TRIM15, TRIM54, TRIP6, TRIT1, TSC1, TTC1, TTI2, TTLL1, UTS2B, VPS39, VPS51, WDR11, WDR25, WDR70, WNT8A, WTAP,
WWTR1, XKR8, ZBTB35, ZBTB8A, ZCCHC24, ZKSCAN2, ZNF133, ZNF227, ZNF260, ZNF3, ZNF345, ZNF461, ZNF585A, ZNF609, ZSWIM8, ZZEF1

Transcription factor: ZNF558 (zinc finger protein 558)
